Organism: Dictyostelium discoideum
Source: Gene Ontology annotations
Aspect: biological process
Evidence codes: IBA biological aspect of ancestor; ISS sequence or structural similarity

Genes annotated directly (5):
- polA1 (DNA polymerase alpha catalytic subunit): acts upstream of or within, ISS | involved in, IBA
- DDB_G0276867 (proliferating cell nuclear antigen family protein): involved in, IBA
- pcna (proliferating cell nuclear antigen): acts upstream of or within, ISS | involved in, IBA
- DDB_G0283189 (hypothetical protein): acts upstream of or within, ISS | involved in, IBA
- ybl1 (DNA polymerase epsilon p17 subunit 3): involved in, IBA

Genes annotated directly: involved in, ISS (5):
rfc2, rfc3, rfc5, rfc1, rfc4

GO term: leading strand elongation
The process in which an existing DNA strand is extended continuously in a 5' to 3' direction by activities including the addition of nucleotides to the 3' end of the strand, complementary to an existing template, as part of DNA replication. Leading strand elongation proceeds in the same direction as the replication fork.
Identifier: GO:0006272
Parent terms: is a DNA strand elongation involved in DNA replication
